Organism: Homo sapiens
Source: miEAA, miRTarBase mature

microRNAs (24):
- hsa-miR-1283
- hsa-miR-143-5p
- hsa-miR-148b-3p
- hsa-miR-298
- hsa-miR-3606-3p
- hsa-miR-3622b-5p
- hsa-miR-3665
- hsa-miR-3944-5p
- hsa-miR-4282
- hsa-miR-4436a
- hsa-miR-4464
- hsa-miR-4666a-5p
- hsa-miR-4714-3p
- hsa-miR-4748
- hsa-miR-5000-3p
- hsa-miR-506-5p
- hsa-miR-5087
- hsa-miR-513a-3p
- hsa-miR-513c-3p
- hsa-miR-6077
- hsa-miR-6512-5p
- hsa-miR-657
- hsa-miR-7-5p
- hsa-miR-8068

microRNA set: ENPP6
